Relations of Homo sapiens GLB1L in MSigDB transcription factor motif sets, through Pathway Commons

GLB1L has its expression controlled by CREB1; ETS1; MAX; MYC; SP1.